Organism: Drosophila melanogaster
Source: Gene Ontology annotations
Aspect: molecular function
Evidence codes: IBA biological aspect of ancestor; IDA direct assay; IEA electronic annotation; ISS sequence or structural similarity

Genes annotated directly (7):
- Art1 (Arginine methyltransferase 1): enables, IDA PMID:14705965; IBA
- Art2 (Arginine methyltransferase 2): enables, ISS; IBA
- Art3 (Arginine methyltransferase 3): enables, ISS
- Art4 (Arginine methyltransferase 4): enables, IDA PMID:14705965; IEA
- Art6 (Arginine methyltransferase 6): enables, ISS; IBA
- Art8 (Arginine methyltransferase 8): enables, IBA
- Art9 (Arginine methyltransferase 9): enables, IEA; ISS; IBA

GO term: protein-arginine omega-N monomethyltransferase activity
Catalysis of the addition of a methyl group to either of the unmethylated terminal nitrogen atoms (also called omega nitrogen) in peptidyl-arginine to form an omega-N-G-monomethylated arginine residue. The reaction is S-adenosyl-L-methionine + [protein]-L-arginine = S-adenosyl-L-homocysteine + [protein]-Nomega-methyl-L-arginine.
Identifier: GO:0035241
Synonyms: protein arginine omega-N monomethylase activity
Parent terms: is a protein-arginine N-methyltransferase activity
